# SM2R.pp

Organism: Caenorhabditis elegans
Source: WormBase anatomy annotations

post-embryonic cell of pedigree SM2R.pp

Genes expressed here (1):
- dig-1 (Mesocentin): WBPaper00028377

Identifier: WBbt:0007335
Parent terms: is a post-embryonic cell
